Organism: Bos taurus
Source: Gene Ontology annotations
Aspect: biological process
Evidence codes: IBA biological aspect of ancestor; IEA electronic annotation

Genes annotated directly (4):
- CYP27B1 (cytochrome P450 family 27 subfamily B member 1): involved in, IBA; IEA
- SPP1 (secreted phosphoprotein 1): involved in, IEA
- CDKN2D (cyclin dependent kinase inhibitor 2D): involved in, IEA
- CYP24A1 (cytochrome P450 family 24 subfamily A member 1): involved in, IBA

Further genes annotated to more specific terms (4):
- A0AAF6ZDH4
- CDON (cell adhesion associated, oncogene regulated)
- NCOA3 (nuclear receptor coactivator 3)
- VDR

GO term: response to vitamin D
Any process that results in a change in state or activity of a cell or an organism (in terms of movement, secretion, enzyme production, gene expression, etc.) as a result of a vitamin D stimulus.
Identifier: GO:0033280
Synonyms: response to calciferol
Parent terms: is a response to vitamin; is a response to lipid; is a response to oxygen-containing compound
Child terms with annotated genes: cellular response to vitamin D (5)
